Organism: Rattus norvegicus
Source: Rat Genome Database disease ontology annotations
Evidence codes: ISO sequence orthology

Genes annotated directly (2):
- Ace (angiotensin I converting enzyme): ISO PMID:20488708
- Cand2 (cullin-associated and neddylation-dissociated 2 (putative)): ISO PMID:31426861

Further genes annotated to more specific terms (6):
Ccm2, Krit1, Map3k3, Pdcd10, Pik3ca, Ptgis

Disease: Familial Cerebral Cavernous Malformation
Identifier: DOID:9001136
Synonyms: Familial cavernous hemangioma; Familial cerebral cavernous angioma
Parent terms: is a cerebral cavernous malformation
Child terms with annotated genes: cerebral cavernous malformation 2 (1); cerebral cavernous malformation 3 (1); cerebral cavernous malformation 4 (1); cerebral cavernous malformation 5 (1); cerebral cavernous malformation 1 (3)
